# A101D

Organism: Homo sapiens
Source: Harmonizome dataset COSMIC Cell Line Gene Mutation Profiles
Set type: cell line
Association: gene-cell line associations by mutation of gene in cell line
Measurement: gene mutation by data aggregation

Genes (291):
ABCA1, ABCA13, ABCA8, ABHD2, ABTB2, ACAD10, ADAM22, ADGRE5, ADGRF5, ADGRL2, ADH1A, ADSS1, AKT1S1, ALG10, AMHR2, AMTN, ANGEL2, ANKRD36, ANO3, ANXA11, AOX1, APLNR, APOB, ARHGAP23, ARHGAP42,
ARHGEF37, ASCL1, ASL, ATP13A5, ATP8A2, BAIAP3, BBOX1, BCKDHB, BLTP2, BRAF, BTD, C2CD3, CACNA1S, CAMK2D, CANT1, CAPN14, CAPN8, CCDC158, CCNG1, CD46, CD93, CDC25B, CECR2, CEP152, CEP170B,
CEP295, CHRD, CIPC, CIT, CLEC12A, CNOT10, COL11A1, COL11A2, COL18A1, COL4A1, COL4A2, COL4A3, COL6A2, CR1, CTDSP1, CTNNA3, CYTIP, DDAH2, DDX39B, DDX4, DEFB133, DLGAP4, DMRT2, DNAJC5G, DOCK10,
DOCK6, DSCAML1, DTHD1, ECEL1, ECPAS, EFCAB5, EHMT1, EHMT2, EP400, EPB41L1, EPB41L3, FAM180B, FAM185A, FBXO8, FGA, FLG2, FLNA, FMN2, FMO4, FN1, FNDC1, GAREM1, GCC2, GGT1, GIMAP8,
GNRHR2, GPR108, GPRIN2, GTF2A2, H2BC12, HECW2, HIPK1, HNF4A, HNRNPA1, HSPH1, ICE1, IDH3A, IGF1R, IGFN1, IL2RB, INPP5D, INTS2, ITGA8, KDM4B, KIAA1217, KIAA1549, KIAA1671, KIF13A, KIF26A, KLK1,
KRABD3, KRT25, KRT34, KRT37, KRT80, LAIR1, LDHD, LILRA3, LILRB1, LIN7A, LRRC36, LRRC4C, LRRC63, MAD2L2, MAP1A, MARCHF1, MAST4, MED12, MED12L, MEF2D, MFRP, MGAT4C, MIIP, MON2, MPP3,
MSH6, MUC16, MUC19, MUC3A, MUC3B, MYH4, MYL9, MYO10, NCAPD2, NCAPG2, NDUFV1, NECTIN1, NELL2, NEO1, NEURL4, NHS, NIPBL, NPSR1, NR5A1, NUDT1, NUP155, NUP188, ONECUT2, OR10G4, OR13C2,
OR13C4, OR1N2, OR2B3, OR51B2, OR51B5, OR52I2, OR6B3, OR8D2, OR8H2, OR8H3, OR8J3, OTOF, OTOGL, PCNT, PEX5, PFKFB4, PGA4, PGA5, PHC2, PHIP, PHTF1, PI4KB, PITPNM2, PLAA, PLPP2,
PLPPR5, PLXNA3, POLB, POU2F1, POU4F2, PPM1L, PPP1CC, PRF1, PRG4, PRH1, PRKAG2, PROS1, PRPS1L1, PRR14L, PTCD1, PUM1, RAD21, REPS1, RER1, RHPN2, RP1L1, RRM2B, SCN10A, SCN1A, SCN3A,
SDHA, SEC16A, SEPTIN7, SERPINA7, SETBP1, SIT1, SLC16A13, SLC22A25, SLC22A3, SLC24A1, SLC25A2, SLC35G2, SLC36A3, SLC5A7, SLC5A9, SLITRK4, SNRNP200, SORL1, SPEN, SREBF2, ST8SIA3, STRN4, STXBP5L, SULT1C4, TACC2,
TCHHL1, TDRD1, TEKT1, TEKT2, TET3, THUMPD2, TLL1, TLR10, TMCO4, TNR, TRPM8, TSHZ1, TTC16, TTLL4, TTN, UGT1A3, UNC80, USF1, USH1C, USHBP1, WDR87, WDR93, WWOX, XIRP2, YEATS2,
ZACN, ZAP70, ZBTB49, ZC3H7A, ZEB1, ZFP3, ZIM2, ZNF250, ZNF415, ZNF418, ZNF44, ZNF534, ZNF543, ZNF605, ZNF708, ZNF804A
